Disease: Idiopathic hypertrophic subaortic stenosis
Species: Homo sapiens
Database: DisGeNET, all sources
UMLS: C0700053
Class: Congenital Abnormality

Score 0.3 or more (7):
MYBPC3 MYH6 MYH7 MYL2 TNNI3 TNNT2 TPM1
